Pim1
Mus musculus, miEAA, NPInter mature

microRNAs (17):
- mmu-miR-15a-3p
- mmu-miR-15b-3p
- mmu-miR-16-1-3p
- mmu-miR-1906
- mmu-miR-1907
- mmu-miR-1953
- mmu-miR-195a-5p
- mmu-miR-195b
- mmu-miR-214-3p
- mmu-miR-26a-5p
- mmu-miR-26b-3p
- mmu-miR-322-3p
- mmu-miR-497a-5p
- mmu-miR-6342
- mmu-miR-6353
- mmu-miR-6419
- mmu-miR-761
